Set: ICD10 diverticular disease of intestine K57
Species: Homo sapiens
Database: Enrichr library UK Biobank GWAS v1
Set type: genes mapped to variants associated with a trait
Resource: https://www.ukbiobank.ac.uk/tag/gwas/

Genes (15):
- GPR158 (G protein-coupled receptor 158)
- COL6A1 (collagen type VI alpha 1 chain)
- PTPN3 (protein tyrosine phosphatase non-receptor type 3)
- P2RY12 (purinergic receptor P2Y12)
- METTL15 (methyltransferase 15, mitochondrial 12S rRNA N4-cytidine)
- ING5 (inhibitor of growth family member 5)
- SLC35F3 (solute carrier family 35 member F3)
- ELN (elastin)
- SPINT2 (serine peptidase inhibitor, Kunitz type 2)
- COLQ (collagen like tail subunit of asymmetric acetylcholinesterase)
- HLA-A (major histocompatibility complex, class I, A)
- DISP2 (dispatched RND transporter family member 2)
- BDNF (brain derived neurotrophic factor)
- MMS22L (MMS22 like, DNA repair protein)
- NALF1 (NALCN channel auxiliary factor 1)
